Organism: Homo sapiens
Source: Enrichr library lncHUB lncRNA Co-Expression
Set type: genes whose expression correlates most with the named gene across public RNA-seq samples
Resource: https://amp.pharm.mssm.edu/lnchub/

Genes (100):
JPH4, SCN3B, SCG5, TAGLN3, HCN1, IDS, NALF1, FRRS1L, KCNH5, VWA5B2, DBH, KCNG4, SLC6A2, CHRNA3, TMEM130, INA, TCEAL7, DGKK, L1CAM, SPOCK3, B4GAT1, NSG2, PKD1, GPRASP1, ZNF540,
JAKMIP1, RET, CHGA, SLC24A2, HNRNPUL2-BSCL2, BEX1, BEGAIN, PTPRN2, CAMK4, PHOX2A, KCNQ2, DISP2, MAP6, SCG2, UNC5A, CDK5R2, NAP1L5, CPLX2, CELF4, APLP1, FAIM2, BSCL2, TERF2IP, SYT4, TCEAL6,
AKAIN1, MRAP2, TH, GCH1, YPEL4, TSTD2, DKK3, CACNA2D3, CELF3, RIMBP2, PAK3, SHF, ELAVL4, DUSP26, PHOX2B, NDRG4, DYNC1I1, GNG4, CHGB, CAMK2B, RAB3C, PLCXD3, NALCN, FAM163A, UNC79,
TUB, TMEM179, SKOR1, RIPPLY2, SEZ6L2, STMN2, TMIE, RUNDC3A, ST8SIA3, NYAP1, DRD2, CHRNB2, TMOD1, TPBGL, CYB561, HTATSF1, SLC8A2, ATP1A3, MAST1, UNC80, MAB21L1, REEP2, HAND2, ADGRA1, SYP

Gene set: KCNQ2-AS1
